Organism: Gallus gallus
Source: Gene Ontology annotations
Aspect: molecular function
Evidence codes: IEA electronic annotation

Genes annotated directly (1):
- EPX (eosinophil peroxidase): enables, IEA

GO term: lactoperoxidase activity
Catalysis of the reaction: 2 a phenolic donor + H2O2 = 2 a phenolic radical donor + 2 H2O.
Identifier: GO:0140825
Parent terms: is a peroxidase activity
